Acrocallosal Syndrome
Homo sapiens, DisGeNET, all sources

UMLS: C0796147
Class: Disease or Syndrome

Score 0.3 or more (4):
- KIF7 (kinesin family member 7)
- GLI3 (GLI family zinc finger 3)
- FOXG1 (forkhead box G1)
- SUFU (SUFU negative regulator of hedgehog signaling)

Score 0.1 to 0.3 (1):
TICRR

Score below 0.1, mostly text-mined (4):
BBS2, BBS4, L1CAM, TP53
